Compounds and their targets, Probes & Drugs
Organism: Homo sapiens

PD129227: CDC7 (biochemical pActivity 8.7)
Cdc7 IN 7c: CDC7 (biochemical pActivity 8.77); DBF4 (biochemical pActivity 8.77); ROCK1 (biochemical pActivity 6.85)
SSZ: CDC7 (biochemical pActivity 9.05); GSK3B (biochemical pActivity 7.24)
PD243278: CDC7 (cellular pActivity 6.64); DBF4 (cellular pActivity 6.64)
GSK1535721A: CDC7 (inhibitor; biochemical pActivity 5.71)
BMS-863233: CDC7 (inhibitor; drug target)
PD129627: CDK1 (biochemical pActivity 4.88); CDK4 (biochemical pActivity 7.8)
MICROXINE: CDK1 (biochemical pActivity 4.89)
SAR-020106: CDK1 (biochemical pActivity 5.12); KCNH2 (cellular pActivity 5.3); CHEK1 (biochemical pActivity 8.05; cellular pActivity 7.26)
PD084135: CDK1 (biochemical pActivity 5.3); EGFR (biochemical pActivity 8.15; cellular pActivity 7.7)
PD004723: CDK1 (biochemical pActivity 5.42); CDK2 (biochemical pActivity 6.0)
PD004726: CDK1 (biochemical pActivity 5.54); CDK2 (biochemical pActivity 6.25)
PD129631: CDK1 (biochemical pActivity 5.58); CDK2 (biochemical pActivity 5.08)
PD134505: CDK1 (biochemical pActivity 5.61); CDK4 (biochemical pActivity 7.86)
PD084878: CDK1 (biochemical pActivity 5.79); KDR (biochemical pActivity 7.12)
PD134504: CDK1 (biochemical pActivity 5.85); CDK4 (biochemical pActivity 7.74)
PD083246: CDK1 (biochemical pActivity 5.91); KDR (biochemical pActivity 7.43)
PD084282: CDK1 (biochemical pActivity 5.94); KDR (biochemical pActivity 7.72)
GW832467: CDK1 (biochemical pActivity 6.4); CDK2 (biochemical pActivity 8.04); DDR1 (inhibitor)
CDK1-IN-1: CDK1 (biochemical pActivity 6.79)
PD081370: CDK1 (biochemical pActivity 6.82); CDK2 (biochemical pActivity 7.96)
PD005447: CDK1 (biochemical pActivity 6.82); CDK4 (biochemical pActivity 6.12); CDK2 (biochemical pActivity 7.52)
PD005191: CDK1 (biochemical pActivity 6.84); MAPKAPK2 (biochemical pActivity 8.3; cellular pActivity 5.58)
PD005680: CDK1 (biochemical pActivity 6.89); CDK2 (biochemical pActivity 7.06)
PD083131: CDK1 (biochemical pActivity 7.14); CDK2 (biochemical pActivity 8.35)
PD004317: CDK1 (biochemical pActivity 7.16); CDK2 (biochemical pActivity 6.54)
PD082009: CDK1 (biochemical pActivity 7.28); RET (biochemical pActivity 5.91); KDR (biochemical pActivity 5.0)
Roscovitine derivative 1: CDK1 (biochemical pActivity 7.3); CCNE1 (cellular pActivity 8.0); CDK2 (cellular pActivity 8.0)
CHEMBL2062936: CDK1 (biochemical pActivity 7.4); CDC7 (biochemical pActivity 9.8)
Indirubin-5-sulfonate: CDK1 (biochemical pActivity 7.4); CDK4 (biochemical pActivity 6.7); CDK2 (biochemical pActivity 7.66)
PD129639: CDK1 (biochemical pActivity 7.52)
PD004724: CDK1 (biochemical pActivity 7.72); CDK2 (biochemical pActivity 8.05)
PD082849: CDK1 (biochemical pActivity 7.89); KDR (biochemical pActivity 6.0)
PD083934: CDK1 (biochemical pActivity 8.05); ERBB2 (biochemical pActivity 5.42)
PD083478: CDK1 (biochemical pActivity 8.07); KDR (biochemical pActivity 5.97); RET (biochemical pActivity 6.0)
PD084706: CDK1 (biochemical pActivity 8.13)
PD080991: CDK1 (biochemical pActivity 8.25); KDR (biochemical pActivity 6.34); ERBB2 (biochemical pActivity 7.07)
PD080789: CDK1 (biochemical pActivity 8.6); RET (biochemical pActivity 6.0); KDR (biochemical pActivity 6.19)
AZD5597: CDK1 (biochemical pActivity 8.7); CDK2 (biochemical pActivity 8.7)
PD242244: CDK1 (cellular pActivity 4.4)
